# tbx18

Organism: Homo sapiens
Source: Harmonizome dataset GeneRIF Biological Term Annotations
Set type: biological term
Association: gene-biological term associations from literature-supported statements describing functions of genes
Measurement: association by literature curation

Genes (8):
- DLL1 (delta like canonical Notch ligand 1)
- GATA4 (GATA binding protein 4)
- GJA1 (gap junction protein alpha 1)
- NKX2-5 (NK2 homeobox 5)
- NPPA (natriuretic peptide A)
- TBX18 (T-box transcription factor 18)
- TBX5 (T-box transcription factor 5)
- TBX6 (T-box transcription factor 6)
